# adenyl nucleotide binding

Organism: Rattus norvegicus
Source: Gene Ontology annotations
Aspect: molecular function
Further genes annotated only to more specific terms: 1470
Evidence codes: IDA direct assay

Binding to an adenyl nucleotide, an adenosine esterified with (ortho)phosphate.

Genes annotated directly (1):
- Ahcy (adenosylhomocysteinase): enables, IDA PMID:9291120

Identifier: GO:0030554
Parent terms: is a purine nucleotide binding
Child terms with annotated genes: adenyl deoxyribonucleotide binding (5); adenyl ribonucleotide binding (1342); NADP binding (64); NAD binding (84)
